GO term: negative regulation of chemotaxis
Species: Rattus norvegicus
Database: Gene Ontology annotations
Description: Any process that stops, prevents, or reduces the frequency, rate or extent of the directed movement of a motile cell or organism in response to a specific chemical concentration gradient.
Identifier: GO:0050922
Synonyms: down regulation of chemotaxis; down-regulation of chemotaxis; downregulation of chemotaxis
Parent terms: is a negative regulation of response to external stimulus; is a negative regulation of locomotion; is a regulation of chemotaxis
Regulates: negatively regulates chemotaxis
Child terms with annotated genes: negative regulation of leukocyte chemotaxis (20); negative regulation of axon extension involved in axon guidance (11); negative regulation of negative chemotaxis (2); negative regulation of positive chemotaxis (2); negative regulation of smooth muscle cell chemotaxis (5); negative regulation of axon guidance (1); negative regulation of cell chemotaxis to fibroblast growth factor (4); negative regulation of fibroblast chemotaxis (1); negative regulation of endothelial cell chemotaxis (8)
Aspect: biological process
Evidence codes: IDA direct assay; ISO sequence orthology; ISS sequence or structural similarity

Genes annotated directly (3):
- Dusp3 (dual specificity phosphatase 3): involved in, ISO
- Ptpn2 (protein tyrosine phosphatase, non-receptor type 2): involved in, ISS; ISO
- St6gal1 (ST6 beta-galactoside alpha-2,6-sialyltransferase 1): involved in, IDA PMID:11559557

Further genes annotated to more specific terms (48):
- Aif1 (allograft inflammatory factor 1)
- Angpt2 (angiopoietin 2)
- C5 (complement C5)
- C5ar2 (complement C5a receptor 2)
- Ccl2 (C-C motif chemokine ligand 2)
- Ccn3 (cellular communication network factor 3)
- Coro1b (coronin 1B)
- Cxcl13 (C-X-C motif chemokine ligand 13)
- Cyp19a1 (cytochrome P450, family 19, subfamily a, polypeptide 1)
- Ddt (D-dopachrome tautomerase)
- Dpp4 (dipeptidylpeptidase 4)
- Dusp1 (dual specificity phosphatase 1)
- Gpr18 (G protein-coupled receptor 18)
- Grem1 (gremlin 1, DAN family BMP antagonist)
- Gstp1 (glutathione S-transferase pi 1)
- Hdac6 (histone deacetylase 6)
- Hrg (histidine-rich glycoprotein)
- Hrgl1 (histidine-rich glycoprotein like 1)
- Klre1 (killer cell lectin like receptor E1)
- Klrk1 (killer cell lectin like receptor K1)
- Mif (macrophage migration inhibitory factor)
- Mir16-2 (microRNA 16-2)
- Mir322 (microRNA 322)
- Mir322-2 (microRNA mir-322-2)
- Mir34a (microRNA 34a)
- Mir499a (microRNA 499a)
- Nbl1 (NBL1, DAN family BMP antagonist)
- Notch1 (notch receptor 1)
- Nrp1 (neuropilin 1)
- Padi2 (peptidyl arginine deiminase 2)
- Plxna3 (plexin A3)
- Ptgr1 (prostaglandin reductase 1)
- Rin3 (Ras and Rab interactor 3)
- Robo1 (roundabout guidance receptor 1)
- Robo2 (roundabout guidance receptor 2)
- Ryk (receptor-like tyrosine kinase)
- Sema3a (semaphorin 3A)
- Sema3f (semaphorin 3F)
- Sema5a (semaphorin 5A)
- Slamf8 (SLAM family member 8)
- Slit1 (slit guidance ligand 1)
- Slit2 (slit guidance ligand 2)
- Stap1 (signal transducing adaptor family member 1)
- Thbs1 (thrombospondin 1)
- Tnfaip6 (TNF alpha induced protein 6)
- Wnt3 (Wnt family member 3)
- Wnt3a (Wnt family member 3A)
- Wnt5a (Wnt family member 5A)
